Organism: Homo sapiens
Source: Harmonizome dataset GO Biological Process Annotations
Set type: biological process
Association: gene-biological process associations from curated gene annotations
Measurement: association by literature curation

Genes (8):
VEGFA MC1R WNT5A FLT4 WNT11 PLA2G6 CD40 ADRA1A

Gene list: positive regulation of protein kinase c signaling
Any process that increases the frequency, rate, or extent of a series of reactions, mediated by the intracellular serine/threonine kinase protein kinase C, which occurs as a result of a single trigger reaction or compound. (Gene Ontology, GO_0090037)
Link: http://amigo.geneontology.org/amigo/term/GO:0090037
